Organism: Gallus gallus
Source: Gene Ontology annotations
Aspect: biological process
Evidence codes: IBA biological aspect of ancestor; IEA electronic annotation

Genes annotated directly (2):
- AKIRIN2 (akirin 2): involved in, IBA; IEA
- FADD (Fas associated via death domain): involved in, IBA

Genes annotated directly: involved in, IEA (12):
SLC15A4, ZDHHC4, MIF, EREG, POLR3B, PLSCR1, IKBKE, HMGB2, POLR3F, A0A8V0XYT6, RIOK3, TASL

Further genes annotated to more specific terms (123):
TAB1 ZAP1 CASP6 RASGRP1 ALPK1 ANKRD17 PRKCE AP1G1 S100A14 TXK IRAK2 TLR2A IRF7 LAMP1 IFNW1 LRRC19 SFPQ TMEM173 TRIM25 CD36 IRF5 XRCC5 TICAM1 TIRAP BECN1
TLR7 RNF5 TNIP2 TF SLC19A1 TLR17 TLR5 ZDHHC9 CGAS PARP9 HEXIM1 DDX41 RNF144A CASR PTPN22 PIK3AP1 MARCHF5 UBE2K TLR4 RSAD2 NFKBIZ SIN3A WDFY1 ZDHHC5 IPO5
RIPK2 OTU DHX33 ADCY7 NOD1 LY96 DDX60 BTK MUL1 KAT2A CHUK TLR21 NR1H3 TNIP3 ZNRF1 P2RX7 TBK1 RNF34 TLR15 BRCC3 IL12B TLR16 TLR3 MYD88 CD14
BIRC8 CCDC92 MAPKAPK3 TRAF6 TRIL NONO RPS6KA3 CYBA PPP2CA RBM14 PUM2 LATS1 PSPC1 MYO1F RELA PIKFYVE TOMM70 HSP90B1 LATS2 NLRC5 CRTAM ZDHHC1 CLNK MFHAS1 CARD8
MATR3 RBM47 TRIM3 PHB2 HSPD1 IRAK4 DHX58 MAPKAPK2 IL12A PRKDC PRKD1 UNC93B1 TLR2B CD226 NEK7 PPP2CB C1orf106 IFIH1 YWHAE TRAF3IP3 RAB11FIP2 CADM1 EGFR

GO term: positive regulation of innate immune response
Any process that activates or increases the frequency, rate or extent of the innate immune response, the organism's first line of defense against infection.
Identifier: GO:0045089
Synonyms: up regulation of innate immune response; up-regulation of innate immune response; upregulation of innate immune response
Parent terms: is a positive regulation of response to biotic stimulus; is a positive regulation of defense response; is a positive regulation of response to external stimulus; is a regulation of innate immune response; is a positive regulation of immune response
Regulates: positively regulates innate immune response
Child terms with annotated genes: activation of innate immune response (71); positive regulation of natural killer cell mediated immunity (9); positive regulation of response to type II interferon (3); positive regulation of type I interferon-mediated signaling pathway (7); positive regulation of pattern recognition receptor signaling pathway (45)
